Organism: Homo sapiens
Source: MSigDB 2026.2.Hs, GO biological process

Members (38):
- NOS2 (nitric oxide synthase 2)
- AGTR2 (angiotensin II receptor type 2)
- ADM2 (adrenomedullin 2)
- MIR17 (microRNA 17)
- ABAT (4-aminobutyrate aminotransferase)
- APLN (apelin)
- KL (klotho)
- SOD2 (superoxide dismutase 2)
- TAC4 (tachykinin precursor 4)
- NPPA (natriuretic peptide A)
- ADIPOQ (adiponectin, C1Q and collagen domain containing)
- ADORA1 (adenosine A1 receptor)
- NPPB (natriuretic peptide B)
- BMPR2 (bone morphogenetic protein receptor type 2)
- VEGFC (vascular endothelial growth factor C)
- ADRB2 (adrenoceptor beta 2)
- CALCA (calcitonin related polypeptide alpha)
- NPY (neuropeptide Y)
- ADRB1 (adrenoceptor beta 1)
- UCN (urocortin)
- NOS1 (nitric oxide synthase 1)
- DRD3 (dopamine receptor D3)
- SNX5 (sorting nexin 5)
- TAC1 (tachykinin precursor 1)
- BDKRB1 (bradykinin receptor B1)
- NOS3 (nitric oxide synthase 3)
- ADRB3 (adrenoceptor beta 3)
- DRD2 (dopamine receptor D2)
- OXT (oxytocin/neurophysin I prepropeptide)
- FFAR3 (free fatty acid receptor 3)
- GPR37L1 (G protein-coupled receptor 37 like 1)
- SCPEP1 (serine carboxypeptidase 1)
- TNF (tumor necrosis factor)
- RNLS (renalase, FAD dependent amine oxidase)
- GJA5 (gap junction protein alpha 5)
- PPARA (peroxisome proliferator activated receptor alpha)
- MRGPRD (MAS related GPR family member D)
- NTSR1 (neurotensin receptor 1)

Set: GOBP_NEGATIVE_REGULATION_OF_BLOOD_PRESSURE
negative regulation of blood pressure
Exact source: GO:0045776
